# cricetinae

Organism: Homo sapiens
Source: Harmonizome dataset Phosphosite Textmining Biological Term Annotations
Set type: biological term
Association: protein-biological term associations by occurrence of biological term in abstracts of publications describing phosphosite on protein
Measurement: association by text-mining

Genes (348):
PRKAA1, KCNMB4, FPR2, NTRK1, SLC28A2, MUC1, PRKCG, KCNQ4, ADORA2A, KCNE1, PDX1, GRB10, CDKN2A, KIF2C, IRS1, ADAM17, NBN, RASGRF1, SLC6A1, CDC6, KCNH2, CHRND, ADRB3, ITGA3, EDC3,
APBB1, ATM, PRLR, SLC18A2, KCNK3, SPRY2, H3C1, MAPK8, ALOX5, AKT2, ATP7A, CSF3R, SMC1A, HNRNPC, RAF1, RAD51, MAPK3, PIKFYVE, AKT3, SCN2A, MAP3K9, SCN1B, ERBB2, GNE, SDC4,
CDC25C, PDE3B, GRM1, GNAQ, SRC, LPXN, LTB4R, ANTXR2, DNM1, PINK1, CHRNB1, PAK2, CTNNB1, KCNN4, SIRPA, TRPC4, EIF2B5, NFATC4, CERT1, TCF3, DCLRE1C, PLIN1, CDK2AP1, SNCA, DGKA,
SCNN1G, EIF3H, GSK3A, PLCG1, LEPR, GAD2, DRD1, PDPK1, GIT1, PLN, DGKG, PIK3R1, AKAP9, MARK1, SH3BP4, ACACB, PKN1, TAGLN, HNF4A, CDH5, ESR1, ATXN1, DLG1, AANAT, CALM1,
INSR, GAB1, OPRM1, GABBR2, ACACA, KLC1, CTTN, CRMP1, TERF1, ECE1, KCNE3, AURKB, CHRM2, TRPV6, TSC2, ITGA4, DRD4, BDKRB2, MAP2K2, HCN4, PML, ACE, IRS2, KRT8, CUL5,
IGFBP3, NFKB1, SLC6A4, KLF11, IGFBP1, LRP2, UGT2B7, EP300, EPN1, PXN, MAPK7, DRD2, HSPB1, PCSK9, DDX3X, JAM2, CALD1, KCNC3, H2AX, STXBP3, ABI1, POLR2A, BTK, SHC1, GNA11,
ARPP19, CAV1, VRK1, MTOR, RAD52, EPHB1, ITGB1BP1, NDUFA1, ADCY6, HTR1B, OPRK1, CACNG2, PPARGC1A, KCND2, CRYAB, PRKACB, EIF4EBP1, MARK2, TFRC, STAT5A, SH2B1, RTN4, KCNQ3, CYBA, ADRB2,
MITF, SLC38A3, NPM1, AKT1, XRCC5, TLN1, CREB1, TRHR, RACK1, PPARA, MPIG6B, CEACAM1, OPRD1, ITPKA, CNR2, MAP2K1, ELK1, SSTR2, NR3C1, SH2B2, ANTXR1, PTPN6, LTB4R2, JAK2, CCKAR,
LIPE, UBE2A, MCL1, BAD, KRAS, REPS2, EEF2, XRCC1, PDZK1, PPP1CA, DLC1, NOS3, PAK1, GRM2, DUSP1, STAT3, ADRA2A, RAB4A, ATF2, RPS6KB1, SPHK1, TBC1D4, RELA, RCC1, PDCL,
FGFR1, PLEC, KCNJ3, MAPK1, RARA, PTK2, GP1BA, PRKCD, ARHGAP22, MYOM2, PRKDC, XRCC6, OSBP, EEF2K, FGFR3, MAPT, CFTR, RGS16, KRT6C, STXBP4, PLA2G4A, FANCG, NHERF1, SRI, CBLB,
CHEK1, EIF2S1, DOK1, MEF2A, CEBPB, NME2, PPP2R5B, RPS6KA1, PDGFRB, SCNN1B, PPP1R3C, RPA2, PRL, AGTR1, PPP1R9B, MYOCD, ANXA2, INCENP, KRT20, KIF13B, MAP2, PLSCR1, STAR, HRH1, CD6,
CASP8, PPP1R3A, NEUROD1, GP1BB, RPS6, LASP1, CHEK2, AURKA, CAD, ITPR1, MEF2D, STAT1, NOLC1, GLP1R, MEF2C, GRK5, AMPH, ITGB3, CBL, GRIA2, KCNJ11, APP, PTPN11, TRPV1, VIPR1,
HCRTR1, RGS3, FGF2, CACNB2, ARRB1, ERCC3, HSF1, LRP1, EGFR, KCNQ1, NOS1, TP53, NPY1R, PPARG, ADORA3, CDK2, L1CAM, TPD52, KCNC1, GFPT1, GHR, PTPRA, CBX3, STAT5B, LMTK1,
GSK3B, KCNB1, AQP9, PEA15, PSEN1, KCNK2, HSP90AB1, MYL9, DES, CACNA1C, GRB7, RCAN1, VIM, RASGRF2, SSTR5, FOXO3, TBC1D1, LMTK2, CASK, KCNQ2, KIF23, GJA1, SLC9A1
